Gene set: arsenate reductase (glutaredoxin) activity
Species: Homo sapiens
Database: Harmonizome dataset GO Molecular Function Annotations 2025
Description: Catalysis of the reaction: arsenate + reduced glutaredoxin = arsenite + oxidized glutaredoxin. Glutaredoxin functions as the electron donor for arsenate reduction. The electron flow therefore is ( NADPH -> glutathione reductase (EC:1.6.4.2) -> ) glutathione -> glutaredoxin -> arsenate reductase, i.e. glutathione is reduced by glutathione reductase and glutaredoxin is reduced by glutathione. (Gene Ontology, GO_0008794)
Link: http://amigo.geneontology.org/amigo/term/GO:0008794
Set type: molecular function
Association: gene-molecular function associations from curated gene annotations
Measurement: association by literature curation

Genes (1):
GLRX2
